Transcription factor: ZNF215 (zinc finger protein 215)
Species: Homo sapiens
Database: ChEA3 tissue library, colon
Content: genes co-expressed with the factor in samples of this tissue

Co-expressed genes (300):
GSTCD, PIAS2, CENPK, MMS22L, LRRD1, ECT2L, PSPN, ZNF557, GMEB1, ZNF713, LCA5L, TAS2R10, SPATA1, CBX5P1, CHRNB4, ORC6, ZNF169, ZNF716, RPGRIP1L, CSPG4P12, ZNF121, SMAD2, UGGT2, GABRG3, SLC7A13,
TBC1D32, SLCO6A1, ZNF714, PRR19, MTBP, NRDE2, LETM2, THAP6, AC073333.1, XRCC2, USP8, KAT7, ODAPH, PROX2, RBM22P2, ZNF619, SPATA4, PRR27, FER, ZNF431, DDX52, CD300LD, MCPH1, CACNG8, CCNYL2,
FCF1, RCN2, ZNG1E, FBXO22, ACOXL, SCAI, KIN, LIN52, METTL8, SCLY, NR6A1, RP11-99A14.1, CRYBB2P1, MORN3, GYG2P1, RP11-163O19.10, DPY19L1P1, PDE12, ESCO2, PMCHL1, DDHD1, RP11-646I6.3, USH2A, ZNF667, RBM28,
CCDC15, EIF4E, ZNF788P, SRD5A1, DNAJC10, TRPM8, MTO1, PGBD4, CHAF1B, TRIM13, KRTAP9-6, AC004813.1, MEIOC, MRPL42, PCNX4, ZCCHC4, ZNF562, GUSBP5, ASB3, ARPP21, GRIN2B, WDR12, RP11-409K15.1, RP11-628J14.1, RAD51D,
CRPPA, GSTO2, ZNF826P, ICE2, CALN1, ZC3H14, TCEANC2, RP1-272E8.1, AC007919.19, HSPE1P16, CFAP418, FAM151B, NUP35, ZGRF1, FAM227A, TMEM68, LINC02210, TAS2R13, OR4N2, ABRA, RP4-675G8.3, LMOD3, MRPS10P2, NOS2P3, MLANA,
TMEM78, FAM106A, RP11-526K21.2, AGO3, MCF2L2, FUT9, RP11-475E11.2, CR769776.3, ORC4, CLLU1, DNTTIP2, GLB1L3, SEPTIN14, AC004158.1, ARSG, WDR31, VN1R93P, ADAMTS16, PMS1, LRP2BP, RP11-567O18.1, AFG2A, RP11-178C3.6, AC010412.1, AC022405.1,
METTL6, DEPDC4, RP11-451G4.2, ZKSCAN3, TRIM72, SFXN2, CDK4P1, CTD-2179L22.1, TPM4P1, C12orf60, BNIP3P37, RIMS2, RP11-131J4.12, ZNF765, ZNF430, RNFT2, GPALPP1, SHQ1, RP11-217O12.1, SEC63P2, ZSCAN30, IFT22, RP1-179N16.3, RP11-583F2.1, PLCZ1,
OR51A3P, SKA1, RP11-586D19.1, RP11-402G3.4, PUS7L, ASB15, DCLRE1C, RP11-111M22.2, DLEU1, RP5-859M6.1, ANKRD62P1, USP6NL, RP11-134L4.2, NUDCD2, ZNF620, AL365202.1, ADGRD2, FBXO27, STK3, RP3-364H10.1, ACTR3B, LYZL4, ZNF675, FDPSP5, SLC35E3,
RP1-39G22.4, CHEK2, RP11-674I16.2, YAF2, SCD5, RP11-18O11.1, RP11-345J4.1, ZNF225, RP11-195C7.3, AVL9, NEK5, LCLAT1, SLC36A2, RGS17, RP11-307A17.2, CCL16, CCDC125, ZFP42, CCDC150, FBXL18, MCOLN3, IGHVII-74-1, PCDHA4, AP1S3, RP11-449H3.2,
PSMC1P12, TMC2, SUCNR1, PYHIN5P, METTL21A, B4GALNT2P1, SAG, PAX1, YWHAQP5, AP006285.1, AP006285.2, RP11-809N15.3, UNC45B, ZNF519, OR4A49P, RSRC1, RP11-164A6.1, RP11-453N18.1, LEUTX, FAM221A, UBE2V1P5, ATP8B3, CATSPERG, RNF168, SLC19A4P,
ZYG11A, ARMC10, TRIM49D1, HMGB3P5, CACNA1A, KCNA7, ZNF26, CFAP107, CTB-16J4.1, OR7E24, KCNG4, TMEM67, MCM8, CLN5, RP11-313M3.1, RP11-271C24.3, CEP43, ALG11, CNDP1, C2CD3, RP11-82O2.2, MED17, RP11-444E17.6, ZNF445, RPL7P52,
EYS, TCF24, C2orf81, BTBD7P1, NABP1, CMC2, FAM228B, MTND4LP26, CYCSP5, AC017081.1, AC017081.3, RILPL1, ALG1L15P, MPHOSPH9, RP11-114M5.3, PPIP5K2, HERC4, ZNF37A, RP11-674E16.1, ZC3H8, RP11-651J20.1, OLA1P3, P2RX5-TAX1BP3, AP4S1, RTKN2
